Organism: Homo sapiens
Source: GeneSigDB
Tissue: Uterine
Study organism: Human
Platform: affy_HG-U95A
Source paper: PMID 15604209, Table1c1

Genes (102):
- RPL10A (ribosomal protein L10a)
- CBX3 (chromobox 3)
- PDS5A (PDS5 cohesin associated factor A)
- MED25 (mediator complex subunit 25)
- BHLHE40 (basic helix-loop-helix family member e40)
- PPP1R3D (protein phosphatase 1 regulatory subunit 3D)
- RRAD (RRAD, Ras related glycolysis inhibitor and calcium channel regulator)
- VPS72 (vacuolar protein sorting 72 homolog)
- FKBP2 (FKBP prolyl isomerase 2)
- SRSF6 (serine and arginine rich splicing factor 6)
- SF3B4 (splicing factor 3b subunit 4)
- EMD (emerin)
- PLSCR1 (phospholipid scramblase 1)
- MKNK2 (MAPK interacting serine/threonine kinase 2)
- FLOT1 (flotillin 1)
- SERPINE1 (serpin family E member 1)
- MAFF (MAF bZIP transcription factor F)
- SMAD3 (SMAD family member 3)
- PCBP2 (poly(rC) binding protein 2)
- GDI2 (GDP dissociation inhibitor 2)
- CRY1 (cryptochrome circadian regulator 1)
- APEX1 (apurinic/apyrimidinic endodeoxyribonuclease 1)
- DNM2 (dynamin 2)
- ANXA2 (annexin A2)
- WHR1 (winged helix repair factor 1)
- EIF4A2 (eukaryotic translation initiation factor 4A2)
- STX2 (syntaxin 2)
- HES1 (hes family bHLH transcription factor 1)
- UQCRQ (ubiquinol-cytochrome c reductase complex III subunit VII)
- BTG1 (BTG anti-proliferation factor 1)
- NDUFB5 (NADH:ubiquinone oxidoreductase subunit B5)
- ORM1 (orosomucoid 1)
- MAZ (MYC associated zinc finger protein)
- MTMR1 (myotubularin related protein 1)
- CCNG2 (cyclin G2)
- ADH1A (alcohol dehydrogenase 1A (class I), alpha polypeptide)
- CTSW (cathepsin W)
- MSH2 (mutS homolog 2)
- CDH6 (cadherin 6)
- VAMP1 (vesicle associated membrane protein 1)
- PEMT (phosphatidylethanolamine N-methyltransferase)
- RBPMS (RNA binding protein, mRNA processing factor)
- NCDN (neurochondrin)
- FSTL3 (follistatin like 3)
- BAG5 (BAG cochaperone 5)
- EHMT2 (euchromatic histone lysine methyltransferase 2)
- KLF10 (KLF transcription factor 10)
- VDAC2 (voltage dependent anion channel 2)
- RPS2 (ribosomal protein S2)
- EGR3 (early growth response 3)
- GGT1 (gamma-glutamyltransferase 1)
- PTPN21 (protein tyrosine phosphatase non-receptor type 21)
- SREBF2 (sterol regulatory element binding transcription factor 2)
- MAPRE3 (microtubule associated protein RP/EB family member 3)
- ACTN1 (actinin alpha 1)
- MBNL2 (muscleblind like splicing regulator 2)
- ARL6IP5 (ARF like GTPase 6 interacting protein 5)
- CLPX (caseinolytic mitochondrial matrix peptidase chaperone subunit X)
- CSF2RA (colony stimulating factor 2 receptor subunit alpha)
- CLDN7 (claudin 7)
- PPP2CB (protein phosphatase 2 catalytic subunit beta)
- SHH (sonic hedgehog signaling molecule)
- MTA1 (metastasis associated 1)
- TGFB1 (transforming growth factor beta 1)
- GATA2 (GATA binding protein 2)
- EHD1 (EH domain containing 1)
- PTPRD (protein tyrosine phosphatase receptor type D)
- PKM (pyruvate kinase M1/2)
- TENT4A (terminal nucleotidyltransferase 4A)
- HMHB1 (histocompatibility minor HB-1)
- MAGI2 (membrane associated guanylate kinase, WW and PDZ domain containing 2)
- MYF5 (myogenic factor 5)
- ATP6V1G1 (ATPase H+ transporting V1 subunit G1)
- ANXA5 (annexin A5)
- LRP5 (LDL receptor related protein 5)
- PHLDA1 (pleckstrin homology like domain family A member 1)
- EGR2 (early growth response 2)
- SMAD2 (SMAD family member 2)
- SEC16A (SEC16 homolog A, endoplasmic reticulum export factor)
- SF1 (splicing factor 1)
- TOP2B (DNA topoisomerase II beta)
- JUND (JunD proto-oncogene, AP-1 transcription factor subunit)
- SLC15A1 (solute carrier family 15 member 1)
- SFPQ (splicing factor proline and glutamine rich)
- SMOX (spermine oxidase)
- PNLIP (pancreatic lipase)
- AMD1 (adenosylmethionine decarboxylase 1)
- RUNX1 (RUNX family transcription factor 1)
- DMXL1 (Dmx like 1)
- DNAJA2 (DnaJ heat shock protein family (Hsp40) member A2)
- RSL1D1 (ribosomal L1 domain containing 1)
- PHKG1 (phosphorylase kinase catalytic subunit gamma 1)
- ITM2A (integral membrane protein 2A)
- ACKR2 (atypical chemokine receptor 2)
- SCHIP1 (schwannomin interacting protein 1)
- SAMD4A (sterile alpha motif domain containing 4A)
- SUB1 (SUB1 regulator of transcription)
- PPIE (peptidylprolyl isomerase E)
- RAPGEF3 (Rap guanine nucleotide exchange factor 3)
- GUCY1A2 (guanylate cyclase 1 soluble subunit alpha 2)
- COL6A1 (collagen type VI alpha 1 chain)
- GAS1 (growth arrest specific 1)

Signature: Uterine_Luo05_110genes_12Hr
TABLE 1c. Categorical list of differentially expressed genes in LSMC treated with GnRHa (12h) compared with TGF-  type II receptor antisense-pretreated cells GnRHa 12 h vs. TGF- -RII antisense (P < 0.001) 
